Organism: Drosophila melanogaster
Source: Alliance of Genome Resources curated wild-type expression

Genes expressed here (3):
- kra (krasavietz): (adult stage, in situ reporter) PMID:36095217
- ple (pale): (adult stage, in situ reporter) PMID:25535793; (adult stage, in situ reporter) PMID:36095217; 5 more
- 5-HT1B (5-hydroxytryptamine (serotonin) receptor 1B): (adult stage, in situ reporter) PMID:22807684

Structure: mushroom body vertical lobe arborizing neuron 1
A dopaminergic neuron of the PPL1 cluster that has its cell body in the superior neuropils lateral to the calyx (Tanaka et al., 2008; Aso et al., 2014). The cell body fiber projects anterior-medially and forms dendritic branches in the superior neuropils posterior to the vertical lobes (Tanaka et al., 2008; Aso et al., 2014). One of these branches projects to the opposite hemisphere and others project to the vertical lobe and form extensive arborizations in the middle segment of both the alpha and alpha' lobes (slice 2) (Tanaka et al., 2008; Aso et al., 2014). The contralateral branch innervates the same mushroom body regions (Li et al., 2020), There is one neuron of this type in each hemisphere (Aso et al., 2014; Li et al., 2020) and it develops from the CP3 (DL2) neuroblast during larval development (Ren et al., 2016). It plays an important role in retrieval of alcohol-associated memory (Scaplen et al., 2020).
Identifier: FBbt:00100236
Synonyms: alpha2alpha'2 DAN; MB-V1 neuron; PPL1-05; PPL1-alpha'2alpha2; PPL105
Parent terms: is a secondary neuron; is a mushroom body PPL1 neuron; is a adult DL2 lineage neuron
